GM6710_GM14391_UNIPROT_A2ART0_UNREVIEWED_TARGET_GENES
Mus musculus, MSigDB 2026.2.Mm, GTRD transcription factor targets

Genes containing one or more binding sites for UniProt:A2ART0 UNREVIEWED (Gm6710 or Gm14391) in their promoter regions (TSS -1000,+100 bp) as identified by GTRD version 20.06 ChIP-seq harmonization.

Publication: PMID 30445619
Exact source: A2ART0

Members (22):
Ankrd40, Cenatac, Ctbp2, Dhx16, Dohh, Gemin2, Hipk1, Litchi, Lst1, Mir6405, Pdpk1, Pias3, Saal1, Snrpb, Sntb2, Srebf1, Tm4sf5, Vmn1r64, Was, Zfp212, Zfp809, Zfta
